Organism: Homo sapiens
Source: DisGeNET, curated associations
Class: Disease or Syndrome

Associated genes (29):
- GNAO1 (G protein subunit alpha o1): score 0.50; CLINGEN; 6 papers
- PRRT2 (proline rich transmembrane protein 2): score 0.50; GENOMICS_ENGLAND; 1 papers
- HTT (huntingtin): score 0.44; CTD; 1 papers
- SCN1A (sodium voltage-gated channel alpha subunit 1): score 0.41; CTD; 1 papers
- DRD2 (dopamine receptor D2): score 0.33; CTD; 1 papers
- DRD3 (dopamine receptor D3): score 0.32; CTD; 1 papers
- FTL (ferritin light chain): score 0.32; GENOMICS_ENGLAND; 1 papers
- FOLR1 (folate receptor alpha): score 0.31; CTD; 1 papers
- OPRM1 (opioid receptor mu 1): score 0.31; CTD; 1 papers
- MICU1 (mitochondrial calcium uptake 1): score 0.31; CTD; 1 papers
- ACHE (acetylcholinesterase (Yt blood group)): score 0.30; CTD; 1 papers
- ADORA2A (adenosine A2a receptor): score 0.30; CTD; 1 papers
- CACNA1B (calcium voltage-gated channel subunit alpha1 B): score 0.30; GENOMICS_ENGLAND; 2 papers
- CNR1 (cannabinoid receptor 1): score 0.30; CTD; 1 papers
- CRH (corticotropin releasing hormone): score 0.30; CTD; 1 papers
- DRD1 (dopamine receptor D1): score 0.30; CTD; 1 papers
- FOSB (FosB proto-oncogene, AP-1 transcription factor subunit): score 0.30; CTD; 1 papers
- NRG1 (neuregulin 1): score 0.30; CTD; 1 papers
- PDYN (prodynorphin): score 0.30; CTD; 1 papers
- ATXN7 (ataxin 7): score 0.30; CTD; 1 papers
- SLC12A2 (solute carrier family 12 member 2): score 0.30; CTD; 1 papers
- VAMP2 (vesicle associated membrane protein 2): score 0.30; GENOMICS_ENGLAND; 1 papers
- XK (X-linked Kx blood group antigen, Kell and VPS13A binding protein): score 0.30; CTD; 1 papers
- UTS2 (urotensin 2): score 0.30; CTD; 1 papers
- ARC (activity regulated cytoskeleton associated protein): score 0.30; CTD; 1 papers
- TSEN34 (tRNA splicing endonuclease subunit 34): score 0.30; CTD; 1 papers
- TSEN2 (tRNA splicing endonuclease subunit 2): score 0.30; CTD; 1 papers
- TET3 (tet methylcytosine dioxygenase 3): score 0.30; GENOMICS_ENGLAND; 0 papers
- TSEN54 (tRNA splicing endonuclease subunit 54): score 0.30; CTD; 1 papers

Disease: Movement Disorders
UMLS: C0026650
